Organism: Danio rerio
Source: Alliance of Genome Resources disease annotations
Evidence codes: IEA electronic annotation

Associated genes (3):
- itgb3b (integrin subunit beta 3b): marker via orthology, IEA based on ITGB3 (Hsa) | implicated via orthology, IEA based on ITGB3 (Hsa), Itgb3 (Mmu)
- itga2b (integrin subunit alpha 2b): implicated via orthology, IEA based on ITGA2B (Hsa), Itga2b (Mmu) | marker via orthology, IEA based on ITGA2B (Hsa)
- itgb3a (integrin subunit beta 3a): marker via orthology, IEA based on ITGB3 (Hsa) | implicated via orthology, IEA based on ITGB3 (Hsa), Itgb3 (Mmu)

Disease: platelet-type bleeding disorder 16
A blood platelet disease characterized by autosomal dominant inheritance with macrothrombocytopenia, platelet anisocytosis, prolonged bleeding time but only mildly increased bleeding tendency that has material basis in heterozygous mutation in the ITGA2B gene on chromosome 17q21.31 or the ITGB3 gene on chromosome 17q21.32.
Identifier: DOID:0060691
Synonyms: autosomal dominant Glanzmann thrombasthenia; autosomal dominant thrombasthenia of Glanzmann and Naegeli; BDPLT16; Glanzmann thrombasthenia-like with macrothromocytopenia 1
Parent terms: is a autosomal dominant disease; is a blood platelet disease
